# MSK1/Rps6ka5

Organism: Mus musculus
Source: PTMsigDB
Category: kinase substrate sites curated by PhosphoSitePlus

Substrates and sites (9):
- Hmgn1 (high mobility group nucleosomal binding domain 1): S20; S7; S24
- P68433: S10; S28
- P84244: S10
- Stat3 (signal transducer and activator of transcription 3): S727
- Atxn1 (ataxin 1): S751
- Stk11 (serine/threonine kinase 11): S431
- Bad (BCL2-associated agonist of cell death): S112
- Pla2g4a (phospholipase A2, group IVA (cytosolic, calcium-dependent)): S726
- Rela (Rela proto-oncogene, NFKB subunit): S276
